Set: LINC02280
Species: Homo sapiens
Database: Enrichr library lncHUB lncRNA Co-Expression
Set type: genes whose expression correlates most with the named gene across public RNA-seq samples
Resource: https://amp.pharm.mssm.edu/lnchub/

Genes (100):
ABHD16B ADAM30 ANKMY1 BECN2 C20orf173 CATSPER4 CCT8L2 CDCP2 CHTF18 CRIP2 CSTL1 DUSP21 ERFL ERICH6 FGFRL1 FNDC11 GARIN6 GOT1L1 GPR148 GPR152 INF2 KRTAP10-11 KRTAP12-2 KRTAP12-3 KRTAP23-1
KRTAP6-3 LINC02914 MAPK15 NFILZ OR10A2 OR10C1 OR10G3 OR10K2 OR10P1 OR10V1 OR10W1 OR11L1 OR13C8 OR1A1 OR1A2 OR1K1 OR1M1 OR1N2 OR2AT4 OR2B11 OR2F2 OR2G2 OR2G3 OR2G6 OR2M7
OR2S2 OR2T2 OR2T27 OR2T3 OR2T34 OR2T35 OR2T7 OR2Z1 OR4C5 OR4D11 OR4D5 OR4D9 OR51I2 OR51V1 OR52B2 OR52B6 OR52L1 OR5BS1 OR5C1 OR5W2 OR6K6 OR6Q1 OR6S1 OR6T1 OR6Y1
OR8B12 OR8K1 OR8U3 OR9Q1 OR9Q2 P2RX3 PROP1 RPL7A SLC29A2 SLC36A3 SPMAP1 SUN5 TEDC1 TEX22 TMEM121 TMEM63A TRAF5 TSSK6 USP17L18 USP17L26 USP17L5 WDR90 ZCCHC13 ZNF341 ZNRF4
